Organism: Danio rerio
Source: Gene Ontology annotations
Aspect: biological process
Evidence codes: ISS sequence or structural similarity

Genes annotated directly (1):
- arxa (aristaless related homeobox a): involved in, ISS

Further genes annotated to more specific terms (4):
- cdx4 (caudal type homeobox 4)
- pax6b (paired box 6b)
- rfx6 (regulatory factor X, 6)
- isl1a (ISL LIM homeobox 1a)

GO term: intestinal type D enteroendocrine cell differentiation
The process in which relatively unspecialized cells acquire specialized structural and/or functional features of an intestinal type D enteroendocrine cell. Intestinal type D enteroendocrine cells are found in the gastrointestinal tract and in the pancreas and secrete somatostatin.
Identifier: GO:7770025
Parent terms: is a enteroendocrine cell differentiation; is a neuroendocrine cell differentiation
Child terms with annotated genes: pancreatic D cell differentiation (4)
